# WP108 Selenium Metabolism and Selenoproteins

Organism: Mus musculus
Source: miEAA, miRWalk Pathways mature

microRNAs (22):
- mmu-miR-297a-5p
- mmu-miR-17-5p
- mmu-miR-9-5p
- mmu-miR-122-5p
- mmu-miR-7b-5p
- mmu-miR-324-3p
- mmu-miR-34b-5p
- mmu-miR-34a-5p
- mmu-miR-340-5p
- mmu-miR-24-3p
- mmu-miR-140-5p
- mmu-miR-124-3p
- mmu-miR-155-5p
- mmu-miR-19b-3p
- mmu-miR-16-5p
- mmu-let-7b-5p
- mmu-miR-136-5p
- mmu-miR-93-5p
- mmu-miR-301b-3p
- mmu-miR-181a-5p
- mmu-miR-26a-5p
- mmu-miR-30e-5p
